Organism: Homo sapiens
Source: Harmonizome dataset DisGeNET Gene-Disease Associations
Set type: disease
Association: gene-disease associations curated from genetic association studies
Measurement: genetic association by data aggregation from genome-wide association and other genetic association studies

Genes (16):
ABL1, ASXL1, BCR, BIRC3, CALR, CEL, CSF3, CSF3R, IFNA2, JAK1, JAK2, MAP2K1, MTTP, SETBP1, SGCA, SOAT1

Gene set: Chronic Neutrophilic Leukemia
Link: https://www.disgenet.org/browser/0/1/0/C0023481
